Gene set: 5,10-Methylenetetrahydrofolate reductase deficiency
Species: Homo sapiens
Database: Enrichr library DisGeNET
Set type: genes associated with a disease
Resource: https://www.disgenet.org

Genes (19):
ABCB1, AKAP9, BMP4, CASP9, ERCC1, F2, F5, GPX3, GSTT1, HPGDS, IL1B, MTHFR, SERPINE1, SLCO1B1, SMAD7, TRAF3, XRCC1, XRCC3, XRCC4
